Organism: Mus musculus
Source: Alliance of Genome Resources disease annotations
Evidence codes: IEA electronic annotation

Associated genes (1):
- Dlx5 (distal-less homeobox 5): implicated via orthology, IEA based on DLX5 (Hsa)

Disease: split hand-foot malformation 1 with sensorineural hearing loss
A split-hand/foot malformation characterized by split-hand/foot malformation and sensorineural hearing impairment that has material basis in homozygous mutation in the DLX5 gene on chromosome 7q21.
Identifier: DOID:0090024
Synonyms: congenital deafness and split hands and feet; congenital deafness with split hands and feet; SHFM1D; split-hand/foot malformation 1 with sensorineural hearing loss, autosomal recessive
Parent terms: is a autosomal recessive disease; is a split hand-foot malformation; is a sensorineural hearing loss; is a Congenital Foot Deformities; is a Congenital Hand Deformities
